Organism: Homo sapiens
Source: ChIP-Atlas target genes
Method: ChIP-seq peaks within 1 kb of the transcription start site, averaged over public experiments; at most 1,000 genes are listed

Genes ranked by mean peak score (1000):
KMT2A, SNX12, DRAP1, C11orf68, ZNF76, ZNF143, POLR2J3, HSPE1-MOB4, HSPE1, HSPD1, ATXN7L2, IL7R, HYAL2, DAGLA, PDXDC1, ARRDC4, HNRNPA2B1, CBX3, FAM53C, CDC25C, HHIPL1, CCDC85C, NR4A1, NNMT, PSMC3,
SRI, SLC35E2B, SLC39A13, OTULINL, SETD1A, STRBP, WASF2, TSR3, GNPTG, HARBI1, ATG13, GPR137, BAD, RPN2, MROH8, FOS, RIMOC1, FGGY, ATG101, SNX15, ZNF687, ALDH18A1, NEK2, CD55, NR6A1,
NUDT3, WDR70, TSC1, GFI1B, CUL2, TBL1X, ERCC1, SLC39A10, DNAJB12, GTF3C5, MRPL48, GLIS1, GFM1, TSN, RAB22A, CPA4, GCDH, DNAJC11, UBE2B, CDKL3, MARCOL, ATF3, SFSWAP, CD59, BRPF1,
SLC25A25, NAIF1, RCOR3, SS18L1, PSMA7, PPP1R13L, POLR1G, RAPGEF1, ZC3H6, YY1AP1, DAP3, DYNC2I2, EIF2D, BIRC3, LAMP1, ISY1-RAB43, ISY1, ATR, TXNIP, GTF2IRD2B, FAM156A, EIF3F, IQCH, AAGAB, BRIX1,
COA1, CALM1, TSFM, CDON, FAM156B, XPO7, DDX17, USP15, HAX1, IBA57, SPRING1, RNFT2, GBA1, CALM2, TSR2, RIN1, ATAD2, DGAT2, SSNA1, ANAPC2, RALGDS, CCDC59, PHKA2, LRRC37A3, NADK2,
SUMF1, WDR43, PAIP1, ATF7-NPFF, ATF7, ATG16L2, NDST2, CDCA7L, SEPTIN7, STX16, GNAS, PMVK, H4C15, H4C14, PDE4D, PRKCZ, MFSD12, CYP1B1, CRBN, OSMR, PIK3R3, KAT5, NAGPA, GIPR, NUP155,
TEAD1, CDK5RAP2, SPNS1, GPRC5A, NOL8, CENPP, ZNF408, ARHGAP1, NELFB, ATP6V0C, ATL2, USP2, WNT1, ANKRD13A, COQ7, TIGD5, EEF1D, CDIPT, TRMO, COA6, MAOA, LANCL2, ASB6, METTL1, EEF1AKMT3,
DISP3, TRIP13, S100A13, CHTOP, BRD9, H4C12, LMNTD1, PPIB, KIF1C, INCA1, MYO9B, HAUS8, TMEM41A, TMEM185B, WDR25, WARS1, KRT80, POLG, AMDHD2, KMT2D, RPL26, PDZK1, FUS, ARL8B, TADA1,
ICE1, DPH7, NDUFS3, KBTBD4, DNAJC9, CYCS, PPP5D1P, CALM3, BAZ2A, ADPRS, PARK7, HES1, WARS2, ARFGAP2, MTCH1, C21orf91, SLC33A1, PRKCI, FBXO4, ZNF219, RELA, NUF2, POR, UBE2I, PCBP2,
AGAP11, WASHC2C, PDK2, USP36, S100A2, DICER1, ZNF341, FLOT1, S100A16, WDR74, DOLPP1, BRWD1, SCAND1, ZNF668, ZNF646, STK17A, RBM8A, MAZ, PTDSS1, MTERF3, CMSS1, EIF4A2, ZDHHC6, VTI1A, VPS33A,
HAGH, FAHD1, AAAS, UBB, PRR5L, EIF2S3, ASH1L, SLC25A53, NEURL2, CTSA, TBC1D13, SSBP1, CLTC, AURKAIP1, POLA1, NDUFB1, CPSF2, ZNF335, ARAF, UBC, DDX18, THEM4, KNTC1, ITPRIP, TMEM9,
JRK, FOSB, DOHH, NTMT1, RPS26, NR2F2, INAVA, FRAT1, CNEP1R1, C1orf226, HNRNPF, GUK1, ZBTB35, RBM48, PEX1, BZW2, ANKMY2, MYL12B, COG2, ZNF212, TRUB2, SH3BP4, ROBO1, COQ4, NBN,
UBE3B, MBNL1, P4HB, JUND, AVPI1, SURF6, ITGB3BP, EFCAB7, HRH1, UBQLN1, RFX1, COPS7B, WDTC1, CDK1, PIP4K2B, CAPN2, FCHSD2, TSKU, NARF, C1orf174, QSOX2, LRP6, TIMM22, SLC35B1, CLPTM1,
EIF4G2, CHMP7, RHOT2, TSEN54, CASKIN2, ZFAND3, CFAP20, DMAC2, HDAC6, CCDC97, OGA, ZC3H7A, MARCHF6, WDR13, GCLM, RPLP0, NME1-NME2, NME1, TMEM203, NDOR1, LRPPRC, EIF1AD, BANF1, PRDM10, IFT140,
CRAMP1, RAD51AP1, FERRY3, RPS14, CXorf58, TAGLN2, KIF21A, DRC8, SRPRA, RPL37, COX20, SDE2, USE1, TMEM222, ETS1, RCE1, HEMK1, ISG20, GRIPAP1, MUC13, POLR2J, KLHDC10, SENP1, PFKM, PDCD6,
AMOTL1, PCCB, MTCH2, RBM18, MRRF, PCIF1, NIFK, MRPL42, RNF103-CHMP3, RMND5A, ZSCAN32, ZNF174, PPOX, INTS7, DTL, ZER1, PYGO2, LOC101928120, PHF19, SECISBP2, C18orf63, WASHC2A, TRIB1, THUMPD1, FBXW2,
UQCRC2, CENPN, PTGER4, ANKRD36C, SURF4, DTWD2, EFCAB14, UBIAD1, NCOA5, USP9X, DDX46, CCDC124, CEP63, ANAPC13, SLC25A45, CEP295, TRIM44, SLC20A1, PEX5, DYNLL1, LY6K, CENPF, PDHA1, CDK9, DDX41,
PXK, HMCES, ZFP64, AKIRIN1, RRP15, HNRNPH1, CSTF1, AURKA, POLR1H, MTRR, FASTKD3, TSLIG2, IFT52, EIF3B, DAB2, LMNA, EPC2, AP3S1, ETV6, PPP4R3A, HEXA, SUPT7L, SLC4A1AP, NUP214, ZBED5,
METTL25B, ISG20L2, STAT3, TMEM132A, GABARAPL1, ALG10B, INKA2, DDX20, RCAN1, CWF19L1, PPP1R18, MRPS23, AARS2, EED, PRSS27, PFDN4, ZFAND2A, SIDT2, TARDBP, ZCCHC4, NR1H3, ACP2, RNPS1, POLR3B, HSPA8,
E2F8, CLPB, THAP12, GVQW3, CNTRL, C5, CACTIN, BNIP1, AKR1B1, SRXN1, PAXIP1, OXR1, NSFL1C, KIF27, CNOT6, ZBTB26, FZD1, ECT2, MCOLN1, FAM133B, TPK1, NFX1, TMEM260, USP49, POC1A,
EBAG9, MRPS30, H2AX, PMF1-BGLAP, PMF1, MAP2K3, INTS4, DYNLT3, SRSF3, QRICH1, ATP5MC2, SIRT4, RHOBTB2, H1-2, VIRMA, LSG1, SKA2, PRR11, HASPIN, PPP1R37, COPS7A, RPL5, CCDC34, NOTCH2, VDAC2,
MRPL27, LPIN1, EME1, ARHGEF1, TCF3, SYBU, NOCT, VPS37A, CNOT7, AP1G1, MIA3, RAB5B, PRKCSH, MGST3, ODAD3, TTC9C, HNRNPUL2, OLFM1, ATF6, SMG7, PARVA, CELF1, TPR, ODR4, CIZ1,
LRRC8A, KYAT1, PEX11B, TTC33, DCLRE1B, AP4B1, PRPSAP1, SZRD1, PIMREG, MSTO1, PSMB7, PRRC2B, CKAP2L, NR1D2, NKIRAS1, KRT8, SLC35E2A, CFAP221, CDKN1C, AXL, MET, SUPV3L1, SRSF4, SOWAHC, SEPTIN10,
ARFGEF2, SMIM12, DPAGT1, CLCN7, STK40, SSU72, OXCT1, ETFBKMT, EPB41L5, SREK1, RNF7, TMEM170A, PMPCA, PHF1, ENTR1, TPRA1, DPP8, PSME3, GNL3L, FEM1A, WHR1, MTBP, MRPL13, DXO, NDUFS7,
CLUH, ZNF674, SRP9, PRC1, POLD2, MDC1, DEDD, LIN7C, CSTF3, WDR5, SF3A3, TATDN3, NSL1, GFOD1, C12orf57, TBCE, CLN3, CCNT1, BBS1, SRCAP, LOC730183, KDM4D, CWC15, C8orf33, BOLA3,
ELOB, ZNF185, NVL, LRCH4, POFUT4, FBXO24, C1orf53, BMS1, CTSS, CTCF, MTF2, KLF4, GTF2H4, PRDM11, PTGES2, TMEM9B, TRMT61B, PTPN14, ADK, CAPRIN2, POLE3, C9orf43, ATXN2, TCERG1, STX18,
RBL1, GABPB2, PSMD5, NOC4L, KCTD9, DDX51, CDCA2, SLC25A3, COPS4, RRN3, LARP1, GOLGA1, DPP3, CREM, USP42, TMEM267, FLCN, ENSA, DHX8, U2SURP, STK35, SRD5A1, FAM76A, DDT, BLM,
APOLD1, FOSL1, SLC41A3, ZNF181, USP12, TAMM41, SEMA3B, RALY, NDUFB3, HYCC2, RXRA, RPS20, PGAP2, EXD1, CHP1, CCT5, ATPSCKMT, PRRC2A, C19orf48P, POLE4, GPATCH3, RWDD1, ASH2L, YIF1B, HMGCS1,
SUB1, KCTD5, PUS10, PPWD1, PEX13, NUP160, MRPL21, IGHMBP2, CENPK, PRMT3, PPP2R5A, PIH1D2, NKAPD1, GALNT10, UBE2C, PTCD3, PPP2R3A, POLR1A, MTMR12, IARS1, GIPC1, NEDD4, KAT8, XXYLT1, UBE3C,
NRAS, DCXR, CPLANE1, ZNFX1, TOM1L2, NDUFAB1, DRC3, YTHDF2, SMC3, MRPS2, KRT17, PIERCE1, LIMA1, USF1, UQCRH, NIBAN2, LRRC41, HSP90AA1, HPS5, GTF2H1, FAM149B1, ECD, SYNC, MARCHF8, PI3,
SLC36A4, CDKN1B, ACOT9, TIMM10, RRP1, KCTD11, CIPC, TTI1, RPRD1B, NDUFS6, CABLES2, PINX1, HSPA9, SNX19, SNAI1, PSMD4, MBTPS2, INPP5E, DDTL, ARMH3, ACOT7, SNAPC5, PER3, ZNG1B, SCRIB,
SAP30BP, RECQL5, RBBP5, OAZ3, NSUN4, NCBP3, MRPL9, LRATD2, VMA12, POLDIP2, VPS50, SF3B6, HEPACAM2, FAM228B, ATP8A1, SCAF11, SMPD1, MRM3, GLOD4, COA8, BAG5, ALDOA, WDR53, SRRM2, HLCS,
FBXO45, CENPS-CORT, CENPS, TUBB4B, SIVA1, RUVBL1, CEP126, TOR2A, SMAD3, ZNF622, TAF4, SMC1A, RIBC1, PURB, DDX5, ANTKMT, SLC25A10, CDIP1, ASCC1, ANAPC16, USP11, ULK4, NUDCD3, RETREG1, DPY19L4,
CIAO3, TK1, AMOTL2, TAS1R1, SMN2, SMN1, NOL9, NCDN, MSLN, KIAA0319L, C2orf42, ZFP14, IPO11, DYNLT4, PREPL, NOTCH2NLA, LIMS1, EPRS1, DGKZ, CAMKMT, BTBD19, MRTO4, MGAT5B, HNRNPA0, H2AZ2,
EMC1, BMF, PHRF1, PHAX, MAD2L2, KDM5C, HNRNPUL1, PDE7A, IL18, ZZZ3, TIMM17B, PQBP1, NUDT9, GCN1, MIS12, HERPUD2, DERL2, CDK16, ARMC8, MRPS28, CELSR3, ZNF2, COMMD6, ZC3H10, KATNB1,
INAFM2, ANKRD36, TEDC1, CCDC174, SIRT1, ZNF263, TTC31, SRSF6, CCDC142, BROX, AIDA, SP2, RPL38, RPL24, RPAP3, TRAPPC3, SH3GL1, MAP7D1, RNF187, MAP2K1, BLOC1S1, ACAD9, PPIA, PICALM, ST3GAL3,
PEX3, CTR9, ADAT2, UBE2Q1, TMEM14C, PRDX1, NECTIN3, MLH1, EPM2AIP1, B4GALT7, RPGR, DTNB, CLYBL, ZNF487, CENPBD1P, TEX2, GATAD2A, DDX59, RTF2, PTGS2, MED23, CKAP5, NNT, MRPL3, RSF1,
AAMDC, ZNF165, VGF, ITGB1, C22orf39, BCL6, SLC35A5, POC5, GSN, FANCD2, DAP, ATG3, ARL6IP1, YAP1, SYT7, PSRC1, SLC35A4, PPCDC, DNAJC16, APBB3, SAMD4B, RPRD2, MSMO1, NAA60, CAPNS1,
SNRPG, NIP7, COG8, TDP2, MINDY2, ACOT13, TACC1, IFT38, ATP5MJ, AMACR, ZBTB38, PRKAB2, DEK, CHD1L, ZNF503, TUFM, SH2B1, MAPRE1, KPNA7, GUCA2A, PGBD2, NDRG1, ELP5, CTDNEP1, ZNF239,
TOP3A, SMCR8, RNF19A, OSBP, NOLC1, LOC100287896, LIPT2, NAP1L4, DIDO1, UNC5B, SCAI, KAT6B, GRN, MAP3K1, GET4, SLC35F5, POFUT1, PLAGL2, NMNAT1, LZIC, HACD2, ARL1, TRIP4, SLBP, HM13

Factor: CPSF4 (cleavage and polyadenylation specific factor 4)
